Organism: Homo sapiens
Source: Gene Ontology annotations
Aspect: molecular function
Evidence codes: EXP inferred from experiment; IEA electronic annotation; IPI physical interaction; ISS sequence or structural similarity

Genes annotated directly (5):
- ADI1 (acireductone dioxygenase 1): enables, IEA
- CA3 (carbonic anhydrase 3): enables, IEA
- CDO1 (cysteine dioxygenase type 1): enables, ISS; IEA
- NDRG1 (N-myc downstream regulated 1): enables, EXP (has input ChEBI:49786) PMID:36139110; IPI with ChEBI:49786 PMID:36139110
- NRG1 (neuregulin 1): enables, IPI with ChEBI:49786 PMID:25944317

GO term: nickel cation binding
Binding to a nickel (Ni) cation.
Identifier: GO:0016151
Synonyms: Ni binding; nickel binding
Parent terms: is a transition metal ion binding
